Disease: Neonatal erythroderma-autoinflammation-inflammatory bowel disease syndrome
Species: Homo sapiens
Database: Orphanet rare diseases and associated genes
Description: Neonatal inflammatory skin and bowel disease is a rare, life-threatening, autoinflammatory syndrome with immune deficiency disorder characterized by early-onset, life-long inflammation, affecting the skin and bowel, associated with recurrent infections. Patients present perioral and perianal psoriasiform erythema and papular eruption with pustules, failure to thrive associated with chronic malabsorptive diarrhea, intercurrent gastrointestinal infections and feeding troubles, as well as absent, short or broken hair and trichomegaly. Recurrent cutaneous and pulmonary infections lead to recurrent blepharitis, otitis externa and bronchiolitis.
Identifier: ORPHA:294023
Parent terms: is a Rare immune disease with inflammatory bowel disease; is a Other genetic epidermal disease; is a Genetic autoinflammatory syndrome with skin involvement; is a Rare syndromic intellectual disability without multiple congenital anomalies/dysmorphic syndrome; is a Autoinflammatory syndrome with immune deficiency; is a Rare hereditary autoinflammatory disease; is a Other epidermal disorder; is a Autoinflammatory syndrome with skin involvement; is a Pyogenic autoinflammatory syndrome; is a Pyogenic autoinflammatory syndrome of childhood

Associated genes (1):
- ADAM17 (ADAM metallopeptidase domain 17): disease-causing germline mutation(s) (loss of function), PMID:22010916
